# amino acid kinase activity

Organism: Homo sapiens
Source: Gene Ontology annotations
Aspect: molecular function
Evidence codes: IBA biological aspect of ancestor

Catalysis of the transfer of a phosphate group, usually from ATP, to an amino acid substrate.

Genes annotated directly (1):
- HYKK (hydroxylysine kinase): enables, IBA

Further genes annotated to more specific terms (1):
- ALDH18A1 (aldehyde dehydrogenase 18 family member A1)

Identifier: GO:0019202
Parent terms: is a kinase activity
Child terms with annotated genes: glutamate 5-kinase activity (1); hydroxylysine kinase activity (1)
